Set: triglyceride catabolic process
Species: Homo sapiens
Database: Harmonizome dataset GO Biological Process Annotations 2023
Description: The chemical reactions and pathways resulting in the breakdown of a triglyceride, any triester of glycerol. (Gene Ontology, GO_0019433)
Link: http://amigo.geneontology.org/amigo/term/GO_0019433
Set type: biological process
Association: gene-biological process associations from curated gene annotations
Measurement: association by literature curation

Genes (13):
- GPIHBP1 (glycosylphosphatidylinositol anchored high density lipoprotein binding protein 1)
- LIPC (lipase C, hepatic type)
- LCP1 (lymphocyte cytosolic protein 1)
- APOC3 (apolipoprotein C3)
- LIPE (lipase E, hormone sensitive type)
- PNPLA5 (patatin like domain 5, triacylglycerol lipase)
- PNPLA3 (patatin like domain 3, 1-acylglycerol-3-phosphate O-acyltransferase)
- PNPLA1 (patatin like domain 1, omega-hydroxyceramide transacylase)
- PNPLA2 (patatin like domain 2, triacylglycerol lipase)
- PNLIPRP2 (pancreatic lipase related protein 2 (gene/pseudogene))
- CPS1 (carbamoyl-phosphate synthase 1)
- PNPLA4 (patatin like domain 4, phospholipase and triacylglycerol lipase)
- APOA5 (apolipoprotein A5)
